autosomal recessive woolly hair 3
Homo sapiens, Alliance of Genome Resources disease annotations

A familial woolly hair syndrome that has material basis in homozygous or compound heterozygous mutation in the KRT24 gene on chromosome 17q21.2.

Identifier: DOID:0111574
Synonyms: ARWH3; WOOLLY HAIR, AUTOSOMAL RECESSIVE 3, WITH HYPOTRICHOSIS
Parent terms: is a hypotrichosis; is a Autosomal Recessive Woolly Hair
Evidence codes: IAGP association of genotype and phenotype

Associated genes (1):
- KRT25 (keratin 25): implicated, IAGP
